epidermal growth factor binding
Bos taurus, Gene Ontology annotations

Binding to epidermal growth factor.

Identifier: GO:0048408
Synonyms: EGF binding
Parent terms: is a growth factor binding; is a hormone binding
Aspect: molecular function
Evidence codes: IBA biological aspect of ancestor

Genes annotated directly (1):
- EGFR (epidermal growth factor receptor): enables, IBA
